Organism: Homo sapiens
Source: miEAA, miRPathDB Reactome mature

microRNAs (3):
- hsa-miR-584-5p
- hsa-miR-6816-3p
- hsa-miR-212-3p

microRNA set: GABA receptor activation
